acetylglutamate kinase activity
Escherichia coli K-12, Gene Ontology annotations

Catalysis of the reaction: ATP + N-acetyl-L-glutamate = ADP + N-acetyl-L-glutamate-5-phosphate.

Identifier: GO:0003991
Parent terms: is a kinase activity; is a phosphotransferase activity, carboxyl group as acceptor
Aspect: molecular function
Evidence codes: EXP inferred from experiment; IBA biological aspect of ancestor; IDA direct assay; IEA electronic annotation

Genes annotated directly (1):
- argB (acetylglutamate kinase): enables, IDA PMID:10393305; EXP PMID:14623187; IEA; IBA
